Organism: Caenorhabditis elegans
Source: Alliance of Genome Resources curated wild-type expression

Genes expressed here (1):
- lin-29 (C2H2-type domain-containing protein;Zinc finger transcription factor lin-29): (Nematoda Life Stage, immunohistochemistry) PMID:9986728

Structure: B.arappd
post-embryonic cell of pedigree B.arappd
Identifier: WBbt:0007067
Parent terms: is a apoptotic cell; is a post-embryonic cell
